polycystic liver disease 2
Caenorhabditis elegans, Alliance of Genome Resources disease annotations

A liver disease characterized by the presence of multiple liver cysts resulting from structural changes in the biliary tree during development that has material basis in heterozygous mutation in the SEC63 gene on chromosome 6q21.

Identifier: DOID:0060975
Synonyms: PCLD2; polycystic liver disease 2 with or without kidney cysts; SEC63-RELATED CONDITION
Parent terms: is a polycystic liver disease
Evidence codes: IEA electronic annotation

Associated genes (1):
- dnj-29 (J domain-containing protein): implicated via orthology, IEA based on SEC63 (Hsa)
